Gene set: microtubule binding (GO:0008017)
Species: Caenorhabditis elegans
Database: WormEnrichr library GO Molecular Function AutoRIF Predicted zscore
Set type: genes predicted for the term from their co-expression with genes already linked to it

Genes (200):
F47G4.4 aat-3 sup-26 swsn-1 unc-71 rbc-2 F54C8.6 set-16 hrpr-1 tlk-1 mask-1 top-2 arrd-4 nlr-1 cdh-4 tam-1 anoh-2 ccr-4 noca-1 npp-10 lin-13 dlg-1 lex-1 grdn-1 lin-59
sam-10 pqn-87 egl-27 rpi-2 lin-36 mig-38 cdc-25.2 kin-4 gei-8 cip-2A let-418 Y54G2A.26 sur-2 snrp-200 ppm-1.D icp-1 bet-2 unc-40 nhl-2 fmi-1 hrpu-1 unc-26 dip-2 chd-3 Y77E11A.7
phf-10 hmp-2 pis-1 gogo-1 vps-50 let-765 crb-1 W03G11.4 ddr-2 sax-3 ubr-5 sop-2 scc-3 pqn-59 sax-7 daf-19 spat-3 C50F2.2 ZK287.1 swsn-4 baz-2 tsct-2 par-3 jmjd-2 set-19
rin-1 vab-1 trr-1 afd-1 ptp-3 plx-2 fnip-2 F12F6.1 zag-1 fmil-1 smk-1 snx-27 rga-9 elks-1 wnk-1 C06B8.7 dpy-21 lgl-1 ztf-6 spk-1 mel-28 cnk-1 gei-4 emb-5 npp-3
pkn-1 tres-1 jac-1 mep-1 spc-1 tol-1 let-711 bet-1 dcap-2 cbp-1 vab-15 xpo-1 pbrm-1 unc-34 pop-1 mtm-3 K10C3.4 Y48G1C.8 arid-1 F46H5.4 rbr-2 daf-1 B0511.12 unc-73 hmr-1
ten-1 lat-1 swsn-7 coh-1 citk-1 ceh-44 sdc-3 dpy-28 miz-1 cls-3 sop-3 smc-3 pqn-41 ldb-1 apc-17 let-526 Y50D7A.8 unc-70 nhr-20 ceh-58 rig-4 lst-6 ani-1 grk-1 sup-17
zfp-1 efn-4 gex-2 nurf-1 ssl-1 lsy-12 pqe-1 sax-2 dpy-27 plx-1 pqn-65 bltp-2 hmp-1 mab-20 csk-1 ing-3 set-26 trpp-9 syg-1 pole-1 apr-1 syg-2 ebax-1 lron-11 mel-11
cnt-2 Y39G10AR.11 pqn-15 fzr-1 attf-3 smc-4 sor-1 Y79H2A.3 prp-8 pqn-20 chd-7 M01B12.4 K09F5.6 zoo-1 syd-2 src-1 R04E5.8 mrck-1 cam-1 maco-1 mbk-2 ama-1 magi-1 mcd-1 unc-33
